Organism: Homo sapiens
Source: Harmonizome dataset DisGeNET Gene-Disease Associations
Set type: disease
Association: gene-disease associations curated from genetic association studies
Measurement: genetic association by data aggregation from genome-wide association and other genetic association studies

Genes (37):
- ALG12 (ALG12 alpha-1,6-mannosyltransferase)
- APC (APC regulator of Wnt signaling pathway)
- CCNQ (cyclin Q)
- CHN1 (chimerin 1)
- COL25A1 (collagen type XXV alpha 1 chain)
- DHODH (dihydroorotate dehydrogenase (quinone))
- DONSON (DNA replication fork stabilization factor DONSON)
- EIF4A3 (eukaryotic translation initiation factor 4A3)
- ESCO2 (establishment of sister chromatid cohesion N-acetyltransferase 2)
- FANCB (FA complementation group B)
- FANCI (FA complementation group I)
- FGF10 (fibroblast growth factor 10)
- FGFR2 (fibroblast growth factor receptor 2)
- FGFR3 (fibroblast growth factor receptor 3)
- GDF5 (growth differentiation factor 5)
- HFM1 (helicase for meiosis 1)
- IFT81 (intraflagellar transport 81)
- IHH (Indian hedgehog signaling molecule)
- LRP4 (LDL receptor related protein 4)
- MAFB (MAF bZIP transcription factor B)
- NIPBL (NIPBL cohesin loading factor)
- NPR2 (natriuretic peptide receptor 2)
- PDE4D (phosphodiesterase 4D)
- PRKAR1A (protein kinase cAMP-dependent type I regulatory subunit alpha)
- RAD51C (RAD51 paralog C)
- RBM10 (RNA binding motif protein 10)
- RECQL4 (RecQ like helicase 4)
- RFWD3 (ring finger and WD repeat domain 3)
- RPL26 (ribosomal protein L26)
- RPS19 (ribosomal protein S19)
- SALL4 (spalt like transcription factor 4)
- SELENON (selenoprotein N)
- SF3B4 (splicing factor 3b subunit 4)
- SHOX (SHOX homeobox)
- TBX3 (T-box transcription factor 3)
- TRIP11 (thyroid hormone receptor interactor 11)
- WNT7A (Wnt family member 7A)

Gene set: Congenital Hypoplasia Of Radius
Link: https://www.disgenet.org/browser/0/1/0/C0685381
